microRNA set: oxidoreductase activity, acting on NAD(P)H, quinone or similar compound as acceptor (GO:0016655)
Species: Homo sapiens
Database: miEAA, GO Annotations indirect mature

microRNAs (92):
hsa-miR-6845-3p, hsa-miR-1255b-5p, hsa-miR-1275, hsa-miR-155-5p, hsa-miR-1265, hsa-miR-6515-5p, hsa-miR-6506-5p, hsa-miR-6735-3p, hsa-miR-1249-5p, hsa-miR-323a-3p, hsa-miR-3161, hsa-miR-7109-5p, hsa-miR-629-3p, hsa-miR-1226-3p, hsa-miR-4723-3p, hsa-miR-6867-3p, hsa-miR-488-5p, hsa-miR-3663-3p, hsa-miR-181d-5p, hsa-miR-6751-5p, hsa-miR-140-3p, hsa-miR-1260a, hsa-miR-6797-5p, hsa-miR-7110-3p, hsa-miR-5197-3p,
hsa-miR-214-5p, hsa-miR-16-5p, hsa-miR-186-5p, hsa-miR-6757-3p, hsa-miR-3174, hsa-miR-875-5p, hsa-miR-6835-5p, hsa-miR-6826-5p, hsa-miR-93-3p, hsa-miR-6842-5p, hsa-miR-4433a-5p, hsa-miR-7110-5p, hsa-miR-193b-3p, hsa-miR-1250-3p, hsa-miR-6803-5p, hsa-miR-455-3p, hsa-miR-3156-3p, hsa-miR-3168, hsa-miR-603, hsa-miR-5588-3p, hsa-miR-1260b, hsa-miR-655-3p, hsa-miR-744-5p, hsa-miR-15b-5p, hsa-miR-3183,
hsa-miR-190a-3p, hsa-miR-3185, hsa-miR-4713-5p, hsa-miR-1224-3p, hsa-miR-374c-5p, hsa-miR-153-5p, hsa-miR-342-3p, hsa-miR-6769b-3p, hsa-miR-98-5p, hsa-miR-4443, hsa-miR-4493, hsa-miR-6800-3p, hsa-miR-4733-3p, hsa-miR-1-3p, hsa-miR-125b-2-3p, hsa-miR-3177-3p, hsa-miR-188-3p, hsa-miR-4696, hsa-miR-5584-3p, hsa-miR-921, hsa-miR-2116-3p, hsa-miR-1909-5p, hsa-miR-532-3p, hsa-miR-6817-3p, hsa-miR-2392,
hsa-miR-6874-3p, hsa-miR-599, hsa-miR-619-5p, hsa-miR-6873-3p, hsa-miR-4665-5p, hsa-miR-1255a, hsa-miR-662, hsa-miR-150-5p, hsa-miR-26b-5p, hsa-miR-92a-3p, hsa-miR-5694, hsa-miR-148b-5p, hsa-miR-484, hsa-miR-5089-5p, hsa-miR-6752-5p, hsa-miR-3606-5p, hsa-miR-377-3p
